Breast_Gyoerffy05_79genes
Homo sapiens, GeneSigDB

SuppTable 2. 79 genes best correlated with doxorubicin resistance

Tissue: Breast
Study organism: Human
Platform: Custom cDNA Array
Source paper: PMID 16044152, SuppTable21

Genes (39):
- ABCB1 (ATP binding cassette subfamily B member 1)
- AC011333.1
- ADAMTS1 (ADAM metallopeptidase with thrombospondin type 1 motif 1)
- ADD2 (adducin 2)
- ANGPT1 (angiopoietin 1)
- AP4E1 (adaptor related protein complex 4 subunit epsilon 1)
- BACE1 (beta-secretase 1)
- BBS12 (Bardet-Biedl syndrome 12)
- BCAT1 (branched chain amino acid transaminase 1)
- BMP2 (bone morphogenetic protein 2)
- BMP7 (bone morphogenetic protein 7)
- CALD1 (caldesmon 1)
- CASP1 (caspase 1)
- CISH (cytokine inducible SH2 containing protein)
- CMPK1 (cytidine/uridine monophosphate kinase 1)
- CRYBG2 (crystallin beta-gamma domain containing 2)
- CST1 (cystatin SN)
- CYP27A1 (cytochrome P450 family 27 subfamily A member 1)
- EMP1 (epithelial membrane protein 1)
- FAT4 (FAT atypical cadherin 4)
- FMO2 (flavin containing dimethylaniline monoxygenase 2)
- FOXJ1 (forkhead box J1)
- GJA5 (gap junction protein alpha 5)
- HS3ST1 (heparan sulfate-glucosamine 3-sulfotransferase 1)
- LIMA1 (LIM domain and actin binding 1)
- MCPH1 (microcephalin 1)
- NREP (neuronal regeneration related protein)
- NSUN4 (NOP2/Sun RNA methyltransferase 4)
- P2RY6 (pyrimidinergic receptor P2Y6)
- PSG5 (pregnancy specific beta-1-glycoprotein 5)
- PTPRH (protein tyrosine phosphatase receptor type H)
- S1PR1 (sphingosine-1-phosphate receptor 1)
- SLC38A2 (solute carrier family 38 member 2)
- SNTB1 (syntrophin beta 1)
- STMN2 (stathmin 2)
- TCF21 (transcription factor 21)
- TIMP2 (TIMP metallopeptidase inhibitor 2)
- TXNDC17 (thioredoxin domain containing 17)
- TYMP (thymidine phosphorylase)
